spermatogenic failure 39
Rattus norvegicus, Rat Genome Database disease ontology annotations

A spermatogenic failure characterized by multiple morphologic anomalies of the sperm flagellum, lack of the outer dynein arms in the flagella, and asthenozoospermia that has material basis in homozygous or compound heterozygous mutation in the DNAH17 gene on chromosome 17q25.3.

Identifier: DOID:0111926
Synonyms: DNAH17-RELATED CONDITION; SPGF39
Parent terms: is a autosomal recessive disease; is a spermatogenic failure
Evidence codes: ISO sequence orthology; ISS sequence or structural similarity

Genes annotated directly (1):
- Dnah17 (dynein, axonemal, heavy chain 17): ISO from OMIM; ISO from ClinVar PMID:24033266; ISS from MouseDO
